# interchromatin granule

Organism: Homo sapiens
Source: Gene Ontology annotations
Aspect: cellular component
Evidence codes: IDA direct assay; IEA electronic annotation

A class of nuclear body measuring 20-25 nm in diameter and distributed throughout the interchromatin space, linked together by thin fibrils. They are believed to be storage centers for various snRNAs, snRNPs, serine/arginine-rich proteins and RNA polymerase II. A typical mammalian cell contains 25-50 clusters of interchromatin granules. Interchromatin granule clusters do not contain the heterogeneous nuclear RNA-binding proteins (hnRNPs).

Genes annotated directly (5):
- CPSF6 (cleavage and polyadenylation specific factor 6): located in, IDA PMID:17267687
- SMC5 (structural maintenance of chromosomes 5): located in, IDA PMID:11408570
- SMC6 (structural maintenance of chromosomes 6): located in, IDA PMID:11408570
- SRSF2 (serine and arginine rich splicing factor 2): located in, IEA
- TARDBP (TAR DNA binding protein): located in, IEA

Identifier: GO:0035061
Synonyms: ICG
Parent terms: is a nuclear body
